Organism: Danio rerio
Source: Alliance of Genome Resources disease annotations
Evidence codes: IEA electronic annotation

Associated genes (2):
- slc18a3b (solute carrier family 18 member 3b): implicated via orthology, IEA based on SLC18A3 (Hsa)
- slc18a3a (solute carrier family 18 member 3a): implicated via orthology, IEA based on SLC18A3 (Hsa)

Disease: congenital myasthenic syndrome 21
A congenital myasthenic syndrome characterized by autosomal recessive inheritance of hypotonia, apneas, and feeding difficulties that has material basis in homozygous or compound heterozygous mutation in the SLC18A3 gene on chromosome 10q11.
Identifier: DOID:0110672
Synonyms: CMS21; congenital myasthenic syndrome 21, presynaptic; SLC18A3-RELATED CONDITION
Parent terms: is a autosomal recessive disease; is a congenital myasthenic syndrome
